Organism: Mus musculus
Source: miEAA, miRTarBase mature

microRNAs (2):
mmu-miR-124-3p, mmu-miR-26a-5p

microRNA set: Atp6v0e2
